Relations of Homo sapiens COG7 in curated interaction databases, through Pathway Commons

COG7 interacts with ACTB (BioGRID) [PMID 34079125]; ARSF (BioGRID) [PMID 33961781]; BIN3 (IntAct/BioGRID) [PMID 28514442]; BLOC1S2 (BioGRID) [PMID 33961781]; BSG (IntAct/BioGRID) [PMID 26186194, 28514442, 33961781]; C9orf78 (BioGRID) [PMID 35241646]; CA14 (IntAct/BioGRID) [PMID 26186194, 28514442, 33961781]; CCHCR1 (BioGRID) [PMID 33961781]; CD274 (IntAct/BioGRID) [PMID 26186194, 28514442, 33961781]; CD40 (BioGRID) [PMID 33961781]; CDK2 (BioGRID) [PMID 21319273]; CLOCK (BioGRID) [PMID 33961781]; COG1 (BioGRID/HPRD) [PMID 11980916, 22939629, 26344197, 33961781, 35831314]; COG2 (BioGRID/HPRD) [PMID 11980916, 22939629, 26344197, 33961781, 35831314]; COG3 (IntAct/BioGRID/HPRD) [PMID 11980916, 19536132, 22863883, 22939629, 26186194, 26344197 and 3 more]; COG4 (IntAct/BioGRID/HPRD) [PMID 11980916, 15047703, 19536132, 22939629, 26344197, 33961781 and 1 more]; COG5 (IntAct/BioGRID/HPRD) [PMID 11980916, 15047703, 22863883, 22939629, 26344197, 26871637 and 3 more]; COG6 (IntAct/BioGRID/HPRD) [PMID 11980916, 22939629, 26344197, 28514442, 33961781, 35831314]; COG8 (IntAct/BioGRID/HPRD) [PMID 11980916, 19536132, 22939629, 33961781, 35831314]; COMMD8 (IntAct/BioGRID) [PMID 28514442, 33961781]; COMTD1 (BioGRID) [PMID 33961781]; CYB5B (BioGRID) [PMID 33961781]; DTNBP1 (IntAct/BioGRID) [PMID 26186194, 28514442, 33961781]; DUSP16 (BioGRID) [PMID 33961781]; EBAG9 (BioGRID) [PMID 34079125].
COG7 interacts with EFNA4 (BioGRID) [PMID 33961781]; EGFR (BioGRID) [PMID 23956138]; EMILIN1 (BioGRID) [PMID 26871637]; ENDOD1 (BioGRID) [PMID 33961781]; FAM234A (BioGRID) [PMID 33961781]; GPR17 (BioGRID) [PMID 33961781]; HDLBP (BioGRID) [PMID 35831314]; HNRNPD (BioGRID) [PMID 15231747]; HSBP1 (BioGRID) [PMID 33961781]; ILVBL (IntAct/BioGRID) [PMID 28514442, 33961781]; KIFC3 (IntAct/BioGRID) [PMID 26871637, 32296183]; KRT7 (BioGRID) [PMID 22863883]; LNPK (BioGRID) [PMID 33961781]; LYRM2 (BioGRID) [PMID 35831314]; MAP4 (BioGRID) [PMID 22863883]; MAPT (IntAct) [PMID 26269332]; MEOX2 (BioGRID) [PMID 26871637]; MUL1 (BioGRID) [PMID 33961781]; NEK7 (IntAct) [PMID 20360068]; NPTN (BioGRID) [PMID 33961781]; NTRK1 (BioGRID) [PMID 25921289]; OCIAD1 (BioGRID) [PMID 33961781]; OPRM1 (IntAct/BioGRID) [PMID 28514442, 33961781]; P2RY6 (IntAct/BioGRID) [PMID 30833792]; PHYHIP (BioGRID) [PMID 33961781].
COG7 interacts with PKD2 (BioGRID) [PMID 33961781]; POC1B (BioGRID) [PMID 33961781]; RAB3GAP1 (BioGRID) [PMID 33961781]; RP2 (BioGRID) [PMID 26186194]; SCFD1 (IntAct) [PMID 19536132]; SEC23A (BioGRID) [PMID 35831314]; SNAPIN (BioGRID) [PMID 33961781]; STAM2 (BioGRID) [PMID 26344197]; STIP1 (BioGRID) [PMID 33239621]; TAX1BP1 (IntAct/BioGRID) [PMID 25416956, 26871637, 31515488, 32296183]; TMEM43 (BioGRID) [PMID 33961781]; TNIP2 (BioGRID) [PMID 27609421]; TRAF5 (BioGRID) [PMID 21903422, 33961781]; TRIM67 (BioGRID) [PMID 36215168]; UNC93B1 (IntAct/BioGRID) [PMID 30833792]; VSIG2 (IntAct/BioGRID) [PMID 26186194, 28514442, 33961781]; ZFR (BioGRID) [PMID 35831314]; ZNF471 (BioGRID) [PMID 25416956, 26871637]; ZRANB1 (BioGRID) [PMID 35944360].
COG7 is in a complex with COG1 (IntAct/CORUM) [PMID 11980916, 14681455, 15047703, 16020545, 27066481, 31381138]; COG2 (IntAct/CORUM) [PMID 11980916, 14681455, 15047703, 16020545, 27066481, 31381138]; COG3 (IntAct/CORUM) [PMID 11980916, 14681455, 15047703, 16020545, 27066481, 31381138]; COG4 (IntAct/CORUM) [PMID 11980916, 14681455, 15047703, 16020545, 27066481, 31381138]; COG5 (IntAct/CORUM) [PMID 11980916, 14681455, 15047703, 16020545, 27066481, 31381138]; COG6 (IntAct/CORUM) [PMID 11980916, 14681455, 15047703, 16020545, 27066481, 31381138]; COG8 (IntAct/CORUM) [PMID 11980916, 14681455, 15047703, 16020545, 27066481, 31381138].